Compound: agmatine
Species: Homo sapiens
Database: DSigDB
Evidence: PubChem bioassay activity

Targets (3):
- CYP1A2 (cytochrome P450 family 1 subfamily A member 2)
- MAPT (microtubule associated protein tau)
- TDP1 (tyrosyl-DNA phosphodiesterase 1): Potency 6.6838 uM; Potency 8.4144 uM
